Set: Abnormal Eye Muscle Morphology MP:0003686
Species: Mus musculus
Database: Enrichr library MGI Mammalian Phenotype Level 4 2024
Set type: genes associated with a phenotype
Resource: http://www.informatics.jax.org/

Genes (30):
Actn4, Atg16l1, Atp11a, Celf4, Chtop, Cirsr, Col4a2, Coro1c, Ehbp1l1, H13, Hmgxb3, Kifbp, Man2b1, MORC2, Mybphl, Nsun2, Pdzk1, Pitx2, Polb, Prrc2b, Psph, Rala, Rpgrip1l, Rundc1, Setd5,
Sh3pxd2a, Ssr2, Tcf7l2, Traf6, Zmynd11
